Growth retardation-mild developmental delay-chronic hepatitis syndrome
Homo sapiens, Orphanet rare diseases and associated genes

Growth retardation-mild developmental delay-chronic hepatitis syndrome is a rare, genetic, parenchymatous liver disease characterized by pre- and postnatal growth retardation, mild global developmental delay, chronic hepatitis with hepatosplenomegaly, Hashimoto thyroiditis, thrombocytopenia, anemia, and B-precursor acute lymphoblastic leukemia.

Identifier: ORPHA:391366
Parent terms: is a Genetic parenchymatous liver disease; is a Rare parenchymal liver disease

Associated genes (1):
- SH2B3 (SH2B adaptor protein 3): disease-causing germline mutation(s), PMID:23908464
